# PD086207

Organism: Homo sapiens
Source: Probes & Drugs

Targets (6):
- GPM3: biochemical pActivity 7.23
- CHRM5 (cholinergic receptor muscarinic 5): biochemical pActivity 7.23
- CHRM1 (cholinergic receptor muscarinic 1): biochemical pActivity 7.23
- CHRM3 (cholinergic receptor muscarinic 3): biochemical pActivity 7.23
- CHRM2 (cholinergic receptor muscarinic 2): biochemical pActivity 7.23
- CHRM4 (cholinergic receptor muscarinic 4): biochemical pActivity 7.23
